GO term: non-canonical inflammasome complex assembly
Species: Canis lupus familiaris
Database: Gene Ontology annotations
Description: The aggregation, arrangement and bonding together of a set of components to form a non-canonical inflammasome complex.
Identifier: GO:0160075
Parent terms: is a protein-containing complex assembly
Aspect: biological process
Evidence codes: IEA electronic annotation; ISS sequence or structural similarity

Genes annotated directly (2):
- GBP1 (guanylate binding protein 1): involved in, IEA
- NR4A1 (nuclear receptor subfamily 4 group A member 1): involved in, ISS
